Set: Knobloch syndrome
Species: Homo sapiens
Database: Enrichr library Rare Diseases AutoRIF Gene Lists
Set type: genes associated with a disease
Resource: https://amp.pharm.mssm.edu/geneshot/

Genes (24):
- VSX2 (visual system homeobox 2)
- LRP2 (LDL receptor related protein 2)
- COL18A1 (collagen type XVIII alpha 1 chain)
- TYR (tyrosinase)
- CFAP410 (cilia and flagella associated protein 410)
- CA2 (carbonic anhydrase 2)
- ADARB1 (adenosine deaminase RNA specific B1)
- ADAMTS18 (ADAM metallopeptidase with thrombospondin type 1 motif 18)
- THBS1 (thrombospondin 1)
- MYO1D (myosin ID)
- LSS (lanosterol synthase)
- RAB11FIP4 (RAB11 family interacting protein 4)
- LPL (lipoprotein lipase)
- PCNT (pericentrin)
- UNC119 (unc-119 lipid binding chaperone)
- KY (kyphoscoliosis peptidase)
- SLC19A1 (solute carrier family 19 member 1)
- POLE (DNA polymerase epsilon, catalytic subunit)
- PFKL (phosphofructokinase, liver type)
- TRPC7 (transient receptor potential cation channel subfamily C member 7)
- TRPM2 (transient receptor potential cation channel subfamily M member 2)
- COL15A1 (collagen type XV alpha 1 chain)
- COL28A1 (collagen type XXVIII alpha 1 chain)
- ERG (ETS transcription factor ERG)
